# ZMYM3 (zinc finger MYM-type containing 3)

Organism: Homo sapiens
Source: TFLink, small- and large-scale evidence

Targets (2802):
ADCY7, RPS14, MAFK, REX1BD, SEC14L2, COMMD7, SRCIN1, HTR6, FAM181B, UBE2C, ARHGEF16, IMMT, PIGV, F12, PEPD, HNF4A, SAT1, WDR59, GFY, NMI, COMT, L3MBTL3, RIPOR1, C2orf42, GPSM2,
CAB39L, IPO9, PLXDC1, PRSS16, TCEA1, SPINT2, CACNA1A, CASTOR1, PROC, ZSWIM3, ARAF, DNAAF4, USP45, ECPAS, ITPK1, SMG1, AP3D1, SOX6, NFASC, ARNT, CNTN2, TRIOBP, HSDL2, C1orf35, HPS6,
PHRF1, ABR, SPRY4, KDM2B, EPHX1, TLE2, TLK1, MINK1, POLD1, EPHB2, WNT10A, SPOCD1, AHI1, IRF2BP1, RIN2, NDUFA6, SHCBP1, DNM2, TICAM2, LBHD1, CAND2, DNTTIP1, DYNLRB1, RHBDF2, BCR,
HMOX1, ACSM4, FGFRL1, LILRB3, CD244, PPP5C, NQO2, R3HDM4, ALPL, INO80C, RANBP3, HTD2, SLC35A1, EXOSC3, SCHIP1, CHCHD2, NBEAL1, CYB561A3, NFE2L2, CLSPN, CCL26, CEMIP, PPM1H, SPTBN2, TULP1,
TLE6, SLC43A1, TYRO3, CD83, BBS5, PADI4, LPCAT1, DUSP9, PTPN5, FADS3, PLA2G4C, CAPNS1, ABCB9, SOD1, RAB8B, GRAMD1A, TTC21B, SIPA1, PKN3, ZNF24, SIRT6, WFDC3, PSD, INTS12, GPR108,
CREBBP, HTR3D, SLC11A1, SLC26A6, BCAP29, C8B, SATB2, KMT2C, ADAMTS14, PRKRIP1, KCNC3, MFGE8, SERINC5, DBF4B, CCDC8, CENPT, SMAD3, CIROZ, BZW1, CHADL, DIPK1A, KCNK1, NUCB2, CIITA, ANKRD12,
RAB1A, CERS4, SPATA20, ZNF641, GRK6, RS1, SEPTIN2, CD38, MAPKAP1, CYP4F12, SLC24A1, TMEM14B, TPST2, EP400, TMEM254, ATP8B4, KANSL1, ANPEP, WDFY1, ZNF688, RPL13A, PPID, NANOS3, PPM1M, PCSK4,
CATSPER1, DNAJC6, GRHPR, ACOT8, FBXW2, RASSF5, C22orf23, C15orf61, TAOK3, LAMC3, MAP4K2, PIERCE2, STARD10, PRPF40B, CPNE5, CTDSP2, FADS2, HCRTR1, LIG1, CCDC22, CAMK2B, CRTC1, CNR2, OSBPL2, KLK10,
MVB12A, CELF1, TUBAL3, PIGBOS1, TUBG2, PIGU, ZNF696, CCDC71, KIAA1755, TEX38, EEIG2, RFFL, PDGFRB, NUMB, EEFSEC, IMMP2L, SHFL, SH2D3C, GINS3, DNAJC8, CERS1, COX5A, ID1, SNX25, YIF1B,
SLC25A39, YY1AP1, CNGB1, RAP1GAP, PPP4R3B, USP3, CABLES2, MMP28, CEP68, CENPU, NOL10, PMM1, CLCC1, ARHGAP26, C3, BCAR3, ICOS, BHLHA15, UTRN, DYM, CRK, KLF11, IMPA2, ZNF792, TM6SF1,
TCN1, NR6A1, NCKAP1L, PEX5, PLEKHH3, TMEM130, CARD14, NFE2, ADAM10, SNX4, MFSD2A, PDK2, MGAT1, BCS1L, EPHA2, FLVCR1, DPH6, LRRC75A, PSMA1, PXMP4, TXNRD1, MXI1, OS9, TMEM144, DNAJC11,
ITPR1, UNC45A, RNF14, LYL1, PRKAB1, MADCAM1, ERAP2, NFKBIE, SYCE2, CCDC69, GOLGA2, XBP1, SPAG7, POM121, GSDME, NSMCE1, HINFP, CDK11A, SPHK2, TFCP2L1, ANKS1B, DRC10, VPS28, ZFR2, SDC3,
COLGALT1, PEAR1, ALDH3B2, TCAP, SCML1, NXPH3, GFOD1, TBCEL, PARN, PPEF1, TMCO1, TOX2, RCCD1, TATDN2, CDC42BPG, MYO15B, GRAP2, KLHL17, SMOC1, NOS3, PIK3R2, PIDD1, LAMTOR5, CCPG1, EHBP1L1,
MAPK6, RNF7, FBXO2, MYMK, BRAP, SERPINA4, MZB1, CLCNKB, FBXW9, ABCC2, PPP1R8, BTBD6, MTFMT, TBL1X, ACAP1, SRSF12, FAM110A, NRF1, MSH6, ZNF182, TTC33, KREMEN1, CD209, TNFRSF12A, RASSF3,
CORO1A, CYFIP2, GMDS, TPM1, ALKBH7, SMN1, RRM1, RAPGEF3, EPHB4, TUT4, MRPL42, LPIN3, KRT16, THRA, HMGA1, C9orf40, SLC25A24, BAZ2A, NINJ2, SLC17A8, TIPE1, SMCO4, RAVER1, PAK4, DNAI4,
SDSL, PPP1R9A, RARA, CORO7, TAGLN, MPV17, VPS37B, MEF2A, OSBPL3, MRPS17, FUT6, ELFN1, JCHAIN, SLC4A5, TENT5B, GPR161, DMGDH, PASK, ZSCAN25, CD226, C19orf84, CCNL2, MPRIP, DDB1, MAP7D1,
RAB5C, PLEKHA7, BAX, SPEN, LITAF, MRC2, PMEPA1, USP7, LRRC27, SACK1D, CEACAM16, CDC45, HGFAC, STK3, SLC25A20, DNHD1, TLE5, RAPH1, ALDH4A1, BRF1, ALDH18A1, ACTA2, ZFAND2A, RNF44, GREB1,
HPS4, LSP1, CDC25B, CDC34, SH2D2A, PITPNA, TMED4, TAF1B, DOCK8, KRT75, CDH23, ZDHHC12, UQCR11, TTC12, ZFYVE28, LCTL, MCM7, GSN, MISP3, UNC93B1, RCC1, ADAP1, LCP2, NTHL1, CFD,
PKD1L2, PAX9, SUPV3L1, ZNF606, TATDN1, ZNF184, EFCAB6, HSPA12A, ADD2, FAM193B, COTL1, SREBF2, LDLRAD2, PLXNC1, MRGPRF, PACSIN3, CPNE9, LDLRAP1, NDUFB4, SH3BP5, ICMT, CLBA1, CCNY, ARL2-SNX15, IZUMO4,
POU2AF1, RBM3, MMP17, SMYD4, PDE8A, TGFBI, TRUB2, GPR160, STAT5A, CFAP73, SELPLG, DNM1, ALDH7A1, CES4A, CLASRP, SRPK2, RAB44, TG, LAMP2, BTN3A2, SPRED2, AGMAT, TREX2, TRMT13, ABCB7,
SIRT1, TDRD7, ZNF611, GIPC1, STAP2, GNB2, TCEANC, KISS1, NKD1, BSND, OGFOD2, GORASP2, HNF1A, RHOH, TSPO, FAM53C, SH2D3A, PSMD9, SLC1A7, HK2, KASH5, CERT1, NIBAN2, EMC1, GIT1,
KPNA5, SERPINC1, CTAGE1, TUB, CDC42, MIDEAS, INF2, SYNPO2L, PACS2, NAXE, AUNIP, CSH1, EDEM3, TFAM, SWSAP1, CASP10, THUMPD1, LGALS4, CIBAR2, MAB21L4, SCAMP4, RHBDF1, ACTR3C, CCDC85C, SNU13,
MIA2, LINGO1, PPP1R16B, SLC9A8, EVA1B, SIGLEC1, RRP12, PPP3CB, HIF3A, RIOK3, PCCA, ZGLP1, TGFBR1, IER3IP1, CYP4F11, SBNO2, RAB11B, TMUB2, RAB3IL1, DET1, TK1, RAP1A, HPN, ACHE, PDPK1,
SPACA5, PHKG2, IGHMBP2, IFT140, PLEKHG2, SVBP, PHLDA2, SNX19, ANXA6, DRAP1, LAIR1, STK16, PTP4A2, POC5, MTFP1, CHCHD10, NAA20, FBXO17, UBE2J1, RBM20, ZDHHC3, ADAM15, CHERP, RGL3, EIF2D,
TRAJ56, PLEKHA5, NIT1, CEACAM19, KTN1, POFUT1, HMCN2, RTF1, TTC28, PDE4C, UBE2S, ANAPC1, TDP1, QTMAN, GPX4, GXYLT2, RNF144A, CREBRF, CYB5R3, MLEC, CRISPLD2, DGCR8, ZMYM6, PDLIM4, CYP2R1,
SLC25A16, NCAN, SCYL1, DHDH, RAB27A, RIN3, LRP8, PPIA, ARL2, STRIP1, CHST12, RAB11FIP3, ZNF581, PSMA4, ELF3, ROM1, UBE2O, ANKRD13A, CLIC1, BORCS8, TIGD1, RBPMS, CAPZB, TSC2, TNFRSF10B,
STYX, SMTN, ZNF524, PISD, MDGA1, TRIM32, POLM, KDM4B, WSCD2, FOXK1, JAML, SMPD4, GOLGA3, BRMS1, GPR68, CAPS, GPN2, HK1, NUDT21, GLI1, FLCN, AP4B1, NDEL1, NDRG1, PRMT2IP,
FGF17, PRAM1, LY96, WASF2, ABI2, RASSF7, BTBD1, ACACB, FAM78A, CTNNBIP1, COASY, SRXN1, ADIPOR1, COX11, ALYREF, ZBTB6, TMEM125, PIGB, SMAD6, FCER2, PIGH, MAN1C1, CHGA, RAB5A, ERGIC1,
RANBP9, KHDC4, SAR1A, TJP3, ZNF846, ZBTB35, ATP6V0E1, DDIAS, ZDHHC24, TIPARP, ACTN3, FUBP1, PRR22, SERGEF, PIK3AP1, CD19, IGF2R, FAM81B, MTSS2, MIGA2, RRAGB, DOCK2, CARHSP1, PCIF1, CYLD,
BICRA, ADAT3, TSPAN32, TNFAIP3, GMPR, SHKBP1, PRODH2, PLAC1, SYNE1, SLC25A23, KDM8, E2F2, MAPRE2, KANSL2, EFNB3, PARP15, CYBC1, PCDH12, BHMT2, CREB3L3, SSBP4, ZFYVE19, AP2S1, STK4, ALOX5,
DTD1, DDX17, RSRP1, NIPA2, EXOSC1, DEPDC7, PNPLA4, ADORA1, GPR107, IFIT3, SLC25A29, ZNF771, FAM13A, ABCA7, FRRS1, CMKLR1, GATA2, FSCN1, RAI14, UBR3, ELOVL1, CAPN1, F5, DPP7, AP2B1,
PHTF2, AIRE, DUSP7, P2RY13, TESMIN, RPL10, PNPLA6, RMP64, TRAPPC14, CACNA2D4, UBE2L3, RPL6, TCN2, MTHFD2, BST2, TAFA2, ASGR1, CTIF, MORF4L1, STH, ANAPC5, PIGA, VAMP5, CBX4, STK10,
FRS2, BBC3, TMEM248, FAN1, CDK5RAP2, MIB1, DGKE, COL26A1, TMEM62, DPM2, KANSL3, SLC60A2, PTCD1, ECHDC2, WDR83, NFIC, XYLT1, CNOT11, TRIB3, SLC7A2, SLCO2B1, CCDC136, CCDC187, BMERB1, ZNF687,
BRME1, MRPL48, ITIH1, EIF4E3, LOXL2, STRA6, SETDB2, BRPF1, SEMA6A, RABEP2, FXN, FOXH1, NME4, TMED9, VPS37D, MUL1, HAUS6, CD2BP2, SLC46A1, CINP, ATE1, PRCP, DNMT1, CYP4F3, SLC6A12,
EPHA8, SLC27A1, PLEKHB1, DNMT3B, RRM2, SLAMF6, SCAMP1, QPCT, DAB2, STAT6, ZKSCAN5, PFKFB3, ZNF395, MDS2, IFITM3, FOXN3, ANKRD34A, ECE1, COL9A3, PITPNB, SHQ1, CTRC, NMT1, EHD2, NDUFB7,
ALDH3B1, CHLSN, BCL2L14, PLEKHA4, RABEP1, CKLF, IL23R, TMEM143, ARHGEF10L, TSPAN31, PLEKHA8, PPP1R13L, IGLL5, LAG3, ECD, HIBADH, CAPN2, PCMTD2, ZNF749, ASAP3, TGIF1, NOX5, ELAVL1, HSF4, SERPINA5,
FOXA3, BAIAP2L2, UBE2V1, TRIM56, NTAN1, ATP13A1, PSCA, CLIP3, PIM3, DAO, BMP7, CALM1, TAF6L, WDHD1, YJU2B, SLC22A15, ZFP36L1, MMP2, DPF1, SMG8, CFAP61, HID1, KCTD6, C5AR2, TMPPE,
NLRP3, PYGB, WDR38, SYT12, SPATA9, EPHB6, EVI5L, PAM16, RER1, TXNDC15, ODAD4, GET3, AP4M1, EIF3F, SCNN1D, MYH10, TIGD6, CRYBB1, CBX1, MTURN, STARD3NL, CTSB, EXTL1, BPIFB3, SRCAP,
CALM2, BPHL, JAGN1, ARHGEF2, SPRYD4, CD70, SLC13A3, SEC14L5, MYLK, DUSP10, DAB2IP, PLIN4, PPARGC1B, MIR9-1HG, ATP6V0E2, SCGB1A1, NICOL1, LZTS3, EML3, TOR1AIP2, ARHGEF19, PSMG2, EGR4, TSKU, CDV3,
HBQ1, BMI1, TPRX1, DRAM1, RELB, AP3S2, TNNC1, LRP12, SAMD14, DGAT2, RHOF, SMARCA1, ARHGAP17, FAM222A, PKP4, HIP1R, ZBED8L, MIER1, PSMB2, CIB3, TTLL9, AFG1L, DES, SRD5A3, KAZN,
YAF2, IQGAP2, POM121C, EBAG9, SMU1, MCFD2, CFAP157, HEATR5A, KXD1, RGS10, HEXIM1, NELFA, CYGB, IFT122, ATP6AP1L, SCAP, UCK2, SCRN1, SEZ6, CREB5, MECR, DPP4, SCRN2, OCEL1, GHRH,
ZNF396, TAF2, SLC6A4, DLG1, ATPAF1, MYO10, RAB2A, GTPBP3, WNT5B, LFNG, GSE1, SCAMP2, GNE, TMEM177, TJP2, ADIPOR2, PC, GNAI2, SULT2B1, LGALS9, MYO19, INPP5B, COL16A1, P2RX4, RPA1,
CITED2, FXYD5, COL15A1, ALDH1B1, KMT5A, GLP2R, PPP1R9B, FBRSL1, PRSS53, HAUS4, JUP, TROAP, SSUH2, CCN5, CYP4F22, RTKN, SP110, PRDM15, TNIP1, RSPO4, SLC1A5, DHX33, POLN, QPRT, TANGO2,
POLR3K, KLHL41, PXT1, CALR, STK17B, NR1H3, SIAH2, RAD21, EIF3G, BEND4, NUCB1, ZCCHC3, HAGHL, MOSPD3, FMC1, LST1, RAB11FIP5, KLK15, MLLT1, BTBD19, TMEM138, PEX14, CMC2, KMT2E, APOO,
SF3A3, FKBP1A, N4BP3, PLIN5, SLC51A, SLC25A42, PDCL3, FCHO1, SLC15A4, DPY19L3, SLC29A4, KCTD21, NIPSNAP2, UBE2Q1, HEMK1, L1TD1, DOT1L, ELF5, ZFAND4, TTYH2, ABCB10, NMUR1, MCOLN1, CARNMT1, TSTD2,
OR6S1, LRRC25, RASGEF1A, CCDC91, TANK, ITGB4, C12orf56, FRYL, DEFB124, MYO18A, PDE2A, IL4R, GADD45B, SLC12A5, LYPLAL1, TPRA1, AHCTF1, TMEM120A, GLB1, RITA1, PLA2G6, SLC2A8, SUPT5H, CCDC9, NOVA2,
MMP15, GALNT6, CCL25, IL2RB, CCDC78, MRPL11, BEGAIN, SOCS7, YEATS2, COL4A6, CASTOR3P, DCTN6, MICB, SFTA2, NCOR1, PPHLN1, FNDC4, ZDHHC9, KDM5B, GNS, MCM2, IL22RA2, EFR3B, MPHOSPH9, MCL1,
ZBTB40, LAMA5, RNF40, GH2, CILK1, NCOA6, SBSN, NCLN, NOSIP, KANK3, TMEM161A, GBGT1, COL1A1, SLC35B1, WIPF2, INAVA, PPP6R1, NEDD9, CACTIN, RIMOC1, BRAT1, AKT2, TMEM132A, CELF5, ALKBH1,
GYPC, CRYBG2, LMNA, C1QTNF12, TRAJ5, HERC1, CNPY4, PLXND1, KCNK5, TOGARAM2, LATS2, NHERF1, WDR18, PSMC6, CCR10, FLII, TMED7, CAPN11, SLC4A11, ZSWIM4, DSCR8, FZD4, NEDD4L, ETHE1, AKR7A2,
ZNF486, KLHL36, TIMM50, PFDN2, CFAP251, CDH6, WARS2, PPP1R16A, TMC8, FUT5, GDPD5, LRFN1, CEP112, ATP5MC1, MED12, TIA1, CAGE1, LPCAT2, ADRM1, CACNB1, DENND3, N4BP1, XIAP, FBXO44, RTN4,
CSNK1E, JMJD6, CUTC, GABPB2, HINT1, PLIN3, GPRIN1, HPS1, ZBTB38, CCDC18, STXBP2, PYGM, PLEKHM3, TOMM40, KCTD17, PSMD4, KLC3, SSPOP, NTRK1, SEPTIN12, THUMPD2, SGK3, TOR1A, NELFB, GPATCH3,
ZNF799, PCNX2, FGFR2, CCP110, C1QTNF8, FBXO21, TFEB, ZNF175, HDGF, STK40, SLC2A1, OLIG1, CEP350, MAP4, ST20, SLC38A10, MARK4, ADTRP, CLCN2, CPT1A, CHD9, LZIC, NT5DC3, ERICH2, LILRB4,
PHF19, UBE4A, EXOC5, PRKCH, PRKAB2, KCTD20, GPR4, MB, TRIP4, MAP2K3, CCNP, ZBTB17, SLC25A15, RPS18, GFPT2, LMNTD2, BCL7B, NUDCD1, SALL2, POLR2D, VAMP1, SGCA, SPEG, BRD2, TMEM242,
TAF8, ZNF394, PNPLA5, PBX1, AIFM1, TXN2, BTBD2, MYDGF, HIRIP3, DYRK1A, TCTN3, PAQR7, SORBS1, SMIM33, YPEL1, NOC2L, ARHGAP45, TRIM27, TEX2, CKAP4, CCDC7, PSMB7, RAPGEF1, NFKBID, MECP2,
METTL22, SLC6A6, ACVR2B, KLHL26, ISOC2, KPTN, FHIP2B, JARID2, NLRP1, CSF3R, F2, LEO1, CRX, CRYM, EPHA10, CFAP119, NUTM1, TBCA, RAB3GAP1, CNST, CFAP43, ZNF609, DDX54, KLHL12, NDUFB9,
MICAL2, RHEX, EFCAB11, DNAJC17, DEPDC5, ANGPTL8, NAE1, GTF2E2, SCARB1, KCTD14, ARID3A, FIBCD1, PIP5K1C, WAS, AZU1, PLCD3, LRG1, TIMP1, SLC4A1, TMPRSS9, KRT15, IL40, TXNDC12, TCF3, CCDC120,
PSEN1, PKP3, KCNMB1, MYLK4, ACSL1, TRIB1, ATP5IF1, POMGNT1, QDPR, CHST2, SYT3, CUEDC1, SORT1, CARS2, ANGEL1, NFKBIA, SPAG4, ALDOA, SMAP2, PPP2R1A, COX10, OVOL3, ST6GALNAC6, CRHR1, TBX6,
UBP1, ZNF428, CCDC116, JRK, RAD1, ELFN2, PNN, STAT2, SMAGP, SNIP1, TICRR, KRT14, RNF19A, RESF1, FBXL8, CRB2, GALNT11, SNX29, KEAP1, RACK1, ATAD2, SLX4, PDE6D, CASC3, VILL,
GRM4, PTK7, C11orf21, MYO15A, TMEM134, USP6NL, BAAT, ASMTL, CFAP36, ITGAL, PTCD2, SLC25A14, UNC13A, RNF114, OGG1, TUFM, PIP5KL1, SELENOW, AHCY, DAD1, ANKRD54, LOXL1, XPO6, PAOX, DNAJC9,
AHDC1, CENPE, ROGDI, GVQW3, C3orf18, CARD19, SYT8, DOK4, MAPK8, DMAP1, PRXL2C, PLPPR2, STX1B, MRPS10, PURA, TET1, TSACC, NBL1, PLD3, TPM4, COPS6, SAFB, FASTKD5, SLC43A2, FAM234B,
EIF4G3, TMEM150B, TMEM200B, ZFYVE16, MEMO1, PSMF1, TRPM6, PAX8, WWC2, PRRC1, DCAF11, SMARCD2, TBL1XR1, LSM10, AMN, SHISA8, RBBP6, SEPTIN9, AP2A1, GBA1, ANKS4B, NIP7, GGA2, PSMG3, FBXO31,
KAT14, PNKP, BTRC, CYP1A1, CRAT, PTPDC1, UQCRC1, PROSER2, SNRNP27, CRYBA2, CHN2, SYNGR2, RBM4B, SMUG1, NAGA, IQUB, SAMD8, CRADD, EXD1, BPNT1, ARHGAP40, CSF2RB, STAC2, CAPN12, SUSD2,
UTP11, SIGIRR, HAUS7, CD81, SPAG1, CLU, TCIRG1, PTRHD1, METTL21A, B3GNT3, NIPSNAP1, HAPSTR1, CDK5RAP1, GATAD2B, PSMA2, RCC1L, CNOT8, CPD, LGALS1, DLK2, PREX1, MPPE1, UBFD1, SSH1, GABBR2,
SRC, JDP2, PLCG2, RIOX1, PLLP, ZC3H14, MTOR, IFFO2, C1orf52, TBCD, CARD6, RAB14, PLD1, GAREM2, FERMT3, PLK5, PLPP3, NOL11, LPIN1, S100A16, RAB4A, FAH, ZBTB3, DHRSX, CLIC5,
CDC42EP4, CCNC, IL12RB1, MARF1, CEP295, RHCE, MYRF, PRMT1, SIRPA, CD55, KIF2C, OPA3, ARF1, FGFR1, DUSP14, KHDRBS3, ANKS6, ZNF236, SFT2D2, SLC7A3, SLC39A3, C9, ANKS3, FSIP1, ELL,
CCDC142, HJV, APOBEC3B, PHOSPHO1, MTHFSD, SMIM19, TMEM50B, ZNF638, NT5C2, PACSIN1, FRMD8, GADD45GIP1, LMTK3, ZNF839, CTNNB1, BAZ1B, ESAM, NATD1, SLC27A4, SERPING1, NKD2, COL18A1, HECTD4, ASAH1, TMED1,
EPB42, TMEM139, NT5DC4, CHTOP, EPN3, PTPN1, SRRT, CYB5B, RPH3A, PPP6R3, ELP3, CCDC25, SLC30A6, C1QTNF6, CNP, PLOD3, TP53I11, CLYBL, CC2D1A, UTP6, NVL, COQ6, CHRNA3, PPP6C, SPIDR,
MOB1A, PRKD2, ZNF548, C1orf167, CMPK1, ZNF423, TRIQK, MTHFS, ADAMTSL5, SLC25A43, ARID1A, MELK, GGCT, PTGES2, ASS1, COG8, CRAMP1, PTOV1, RPL7L1, IGSF23, STARD9, SPHK1, SLC29A2, GALK1, SUOX,
ATCAY, WDR12, UBXN4, OTOF, DDB2, DDX49, DTL, WDR43, RPP14, RYR1, LITAFD, PGLS, CLLU1-AS1, FAM135A, EXOC7, COMP, MAML2, CORO1C, FBLN7, MAP2K1, SLC8B1, DCP1A, ZBTB22, ACTN4, KNOP1,
CYP20A1, TNS1, DHX16, ELK4, NUP153, HDAC11, ZFP69, SLC41A3, POR, RPS6KB1, ELL2, BUD31, GPCPD1, RBPMS2, TTC39A, HSPB1, GPBP1L1, SCFD1, TKFC, CYP2W1, CDAN1, TYROBP, UQCC3, SLF2, PTPA,
ZNRF4, PPP4R1, SEMA4B, TTC6, LOXL4, NAF1, TRANK1, SARDH, VARS2, DDX10, SS18, RAB40C, ADGRE1, AKT1S1, CARNS1, NAV2, NCOR2, SHANK1, ARHGAP18, TRPV4, GUSB, GAPDHS, SNX15, DNAJC18, ARFGEF2,
FGD2, SIPA1L3, BPIFB1, FBXO9, TRA2A, ATP13A2, TSPAN14, TNS2, TCFL5, SLC25A35, VPS11, RAI1, KANTR, DDR1, MRPL39, MEN1, PMM2, C17orf58, HNRNPF, HMG20B, CPA5, IDH1, FAM174C, MAPK8IP1, PRKACA,
TENT4B, TIMCC, TERF2, HOOK1, EIPR1, SIGLEC5, ANGPTL6, CROCC, LUC7L2, UBA1, DPF2, DOK7, SLC22A8, MYO1H, SLC25A47, CDK2AP2, MBIP, LCN8, RPAP1, CACNB3, FOXA1, CSRNP1, VIRMA, MS4A3, METTL3,
STX16-NPEPL1, KPNB1, TMEM98, GALE, CRTC3, AARSD1, ACSM3, SPPL2C, DNMBP, C12orf57, GRIN3B, EFEMP2, SLC15A3, SYMPK, TNRC6B, SH2D5, BCAR1, ZNF84, OAS2, GLIPR2, STIP1, RASGRP2, KSR1, BSPRY, WSCD1,
METTL14, GCKR, MRPS15, ATP5MF, MRPL52, LDAF1, SEMA7A, RIF1, CCDC117, FBLIM1, P2RY6, WDR19, PLBD2, TMEM35B, ACOX1, CST6, IFI35, AARS2, MATK, CNDP2, CBX8, CCL24, DDHD2, EIF2B3, KLHL21,
KLK8, RNF185, ZNF580, STAG1, ANKRD9, E2F5, DLGAP4, ALDH8A1, EARS2, HMGN1, ZNF346, LPAR2, MAP1LC3B, LSR, GNA13, CCDC125, TTLL3, HMBS, TTLL13, KCND1, WDR74, RAB4B, ELP6, ZNF324, MISP,
MFSD6, PSME2, EMID1, BORCS5, DPP9, PDCL, DPEP1, CIMAP1B, TMEM119, MFSD12, GTF2E1, NR2F6, MYO1F, PSME1, PADI2, CDH5, DOLPP1, NKAIN1, TRAPPC3, BBS2, MAST3, PRRT3, ANKRD13C, TTI2, C11orf68,
CNTD1, DHX15, DYSF, RPL32, PCLAF, SUCLA2, P2RX3, HM13, EED, STX12, FXYD2, JAG2, DGKZ, EXTL3, DIDO1, CIZ1, ANXA4, BNIPL, KDSR, LMNB2, MIDN, ITK, NACC2, ARPC4-TTLL3, PCBD2,
SPRYD7, PTPRU, ZNF579, FGF6, PRKCD, ANO1, PDIA5, NTMT1, PDLIM1, SERPINF2, FICD, RSPO1, RCAN3, HRCT1, RAB26, LTO1, DUSP26, DMPK, KIF12, NDUFV2, PLA2G4F, SARS2, EML2, B2M, CFAP57,
CAMK2G, GRSF1, RFC2, AKNA, FCRL5, AAK1, ANKLE2, NEDD1, ATG4D, RERE, DCAF4L2, DTX4, PRR5, NBEAL2, KIAA0930, TRAF6, TMPRSS13, SNUPN, SLCO4A1, MAML3, OSM, SYDE2, NOP58, UBE2D2, PTPRA,
ITGB8, ERMAP, SEMA6C, SNRPE, SMIM35, SNX21, CD53, COL27A1, FNDC3B, PUM1, TEC, B4GALT4, MRAS, TNFRSF18, PPP1R1B, ABTB1, STN1, WAC, KIAA1191, SPATA2, GALNT10, ITGA11, DHODH, REXO1, PGLYRP1,
KCNN4, OAS3, PKN1, SPOPL, IRAG1, FOSB, DENND2B, PPP1R7, WFIKKN2, RFX2, SACK1G, RNF168, TAX1BP1, PDCD2L, CCL2, PXK, RP1L1, TRIR, POLR2H, CTTN, KIF6, ARX, TTLL5, MAN2C1, VSIG10L,
TMEM63B, RAB3IP, LARP1, NUP214, MINDY4, AP3B1, IL1RAP, GYS1, ADGRE2, SEMA4C, TMC6, ARRDC2, MEIS3, C18orf21, HLA-DPB1, TRPV3, ERCC1, GK5, DRG2, MTCL2, SPDEF, DDX55, PRSS27, BCL9L, GRAMD2A,
TYMS, SLC8A2, GMFG, TESC, CLDN6, PDRG1, GTF2IRD1, NUCKS1, MPO, AMZ2, ARID1B, RAN, CNOT6, PDE4A, SLC23A1, SPIRE2, TSLIG3C, MKNK1, KIF18B, USP2, TFDP2, ANXA2R, PDP1, PHYH, SNN,
CLASP1, BEST1, ARL5C, UNG, VAT1L, CHMP6, TECPR2, APC2, AMPD3, MGST3, POU2F2, FAM114A2, TNPO2, UBOX5, B3GAT3, OSGIN1, TNS4, NTRK3, HEMGN, HSD11B1L, KIAA0586, ADGRG1, LDHD, RFTN1, PAX5,
HEXB, MFHAS1, MAD1L1, SLC39A13, KCNN1, DOHH, ABCA8, ANKRD24, AACS, PIN4, HTR4, RASGRP3, LIPG, VPS13D, NEMF, USP35, PRICKLE4, TMEM9, ARPC4, RPA2, ITGA2B, C2orf72, ADGRD1, ZDHHC18, GNA11,
FBXL19, CERCAM, CNN1, DDA1, VSTM4, KAT2B, GNMT, MIA, SYN3, RALBP1, GFAP, SECISBP2L, LRP10, HDAC1, PLOD1, SAMD11, ATP5F1D, CD79B, XPO5, B4GALT5, GET1, GAS2L2, PLAU, P4HA2, POLG,
DYNLT2B, ACTR3B, NCF4, DNAH14, ANLN, UBR7, MSN, PRR5-ARHGAP8, ARHGEF15, SPON2, SAFB2, UPF1, MYH11, APOC4, OPRL1, TRIM26, MRTO4, DDX52, NLRX1, TK2, PIH1D1, DDX23, NFATC3, SERPINF1, STX6,
TBX21, BCCIP, CALM3, PITHD1, ATG16L1, LAPTM5, POLR1G, DHRS3, TARS3, MMRN2, SLC38A3, MAP3K10, CRLF3, NGEF, MYOM3, TMPRSS4, SMYD3, GATA1, LIMK2, UBB, NDUFA3, PNPT1, ARRB1, ADGRB2, ZNF391,
FKRP, TXN, INPPL1, AGRN, NDUFB10, EVPLL, ZNF668, CTR9, NR2C2AP, COA7, APBA3, SEPTIN5, TPD52L2, PSD4, AK1, NDRG3, SYNGR3, PURB, HSPB7, GTF3A, CNOT12, TRMT1, TRADD, RARS1, SYCP2L,
CMIP, SH3TC2, TUBA8, MTMR14, MIIP, SUPT4H1, TRIM69, SCN8A, MRRF, HACL2, IFI27, ORC2, RHBDL1, KISS1R, SRRM3, ZNF331, CACNA1I, DMAC2, FAM174B, TECR, TLK2, WT1, AQP1, ADCY6, ELAC2,
BTN3A1, CCDC159, LTBP4, SLC9A5, TRABD, CLK3, PPP2R2A, PHYHIP, SNX11, MFNG, PALM, ARHGAP27, SYNPO, C19orf25, SSBP3, ZNF780A, ARMH1, NOP53, CAMK1, CDIN1, ACTB, ALDH16A1, CACNG5, N4BP2L2, FBN3,
CDK9, AZIN2, CWC15, CCR5, MAPRE1, GON4L, PDE6G, TRAK2, ANAPC2, FANCD2, CLIP2, AOPEP, TINCR, MTHFD2L, CTSA, IL17B, CIMAP3, ELOVL6, PDLIM7, TXNDC11, ZMYND8, SNPH, DAGLB, C1QTNF5, DNAAF5,
CCDC194, PGBD2, GTF3C1, TINAGL1, CFAP107, MAN2B2, PRRC2A, SH3PXD2B, FANCA, FBXO22, RASAL1, GTSF1, RNH1, TFB1M, PCTP, NEK6, GAMT, NOL12, EPB41L5, RBM5, RABGEF1, RBMS1, GATA4, SLC5A5, SBDS,
AGAP1, PTK2, FANCC, VIL1, BRD4, CIMIP5, SGSM2, MRTFB, PKMYT1, ZC3H8, CYRIB, DDIT4, TBC1D10A, HPD, SLC39A1, CES5A, NCK1, DNAJC30, TRIM59, MACF1, CES2, PABPC1L, SSNA1, PKD2L2, PEBP1,
ZNRF1, MRPL19, ZNF443, GLG1, NIT2, BAG2, ST3GAL1, RSPH14, SCNN1A, ACBD6, ANXA3, CHRD, CTDSPL2, CCDC102A, GDF1, HIPK4, ABHD3, SLC6A20, ZNF764, CEP164, TYW1, NACC1, PTS, GMEB1, KIF9,
RPS6KL1, ASTN2, TMEM54, SH3BP1, SASH1, BTG2, GINS2, NDST1, MELTF, TIPIN, STX18, AOX1, DYNC2I1, FKBP8, PSMD5, APOE, ARPIN, DENND6A, PPP1R1A, EXOSC7, PPP2CB, ZBTB47, SSB, RASGEF1C, DOCK6,
GTF2H4, ALDH1A2, CCM2L, COPG1, MTPAP, SDC4, MCIDAS, FAM161B, RFX4, PTGS1, ICAM1, HNRNPL, AIFM3, TMEM229B, DTX1, NEIL1, CREB3L4, MRPL34, KIAA1671, KRT7, KANK2, DSCR4, UBXN6, XRCC1, AP1M2,
ADAR, CXXC5, CD7, GGT1, TMEM37, ZCCHC17, AXL, ADAMTSL4, ATP6V0A2, SSC5D, SLC29A3, RPN2, ATF7IP, ZNF57, PEX13, AMBP, CYP27A1, IRAK2, GDPD1, RHNO1, KRT4, GP9, CASP14, ADCK1, DESI2,
VGLL4, LINC03040, NOD2, PET117, NIBAN3, ZMIZ1, HNRNPM, ATP8B3, RILPL2, TTYH3, C2orf92, EYA3, IL17RD, PORCN, STPG1, FHAD1, RHBDD3, CEBPG, CD276, STX16, CTSD, CAPS2, ETV4, TYK2, ANXA2,
RSL1D1, GGA1, TFE3, GSTCD, B9D2, MASP2, NSMF, ST7L, MKNK2, NEMP2, TPT1, FBXW8, F11R, SNRNP25, PLA2G4E, SLC44A1, CD247, COPS7B, ALKBH2, CDC42EP2, MARS1, LMBR1L, SLC16A1, RAB11FIP1, POLR2F,
SYT11, TENT2, DPP3, VWCE, PHYKPL, MDN1, ARL5A, CBLN3, PHLDB1, MFRP, TMEM186, ORC5, ATP13A3, RBM47, IL15RA, RALGDS, BMAL1, PGPEP1, GFI1B, EPS15, CAPG, PFDN4, FGGY, BAIAP2, MRPL45,
GRIP2, ALDH1A1, ASL, CTDSP1, UBE2I, TMEM100, NLRP8, FERMT1, SLC36A4, ZNF500, SDHAF4, ZNF234, PRDM11, MARCHF2, LONP1, SERAC1, ARHGEF6, PDK1, RASAL2, PLEKHA6, IRX6, OSBPL5, ZC3H13, CLMN, XPNPEP1,
TMEM40, PI4K2A, PAXX, SVOP, ZNF514, POLR3E, KNL1, APOM, MRNIP, SEMA3F, PIANP, CPNE2, ST6GAL1, RPL18, PHTF1, PTP4A1, CDA, ATP5MF-PTCD1, OBSL1, MGAT4B, PLEKHM1, MYO5C, SLC1A6, RGS19, PDXP,
VAV1, ACKR2, EI24, APRT, MGAT5, CHP1, RABGGTA, COL4A2, ARHGEF1, RARB, WNT2B, CLSTN1, COPZ2, SMARCC2, MYL6B, TIMM44, RAB36, UBXN8, RNF24, CFAP69, FURIN, PGAM1, FBLN2, CCAR1, CLDN14,
DHRS13, LRRC59, U2AF2, EPS8L1, CDS2, FGA, TMEM91, CLPSL2, ASXL1, UGGT1, MOB3C, HSPBP1, EIF2B2, UBE2V2, CCDC61, COBLL1, CHIT1, SHD, DNAJC13, GDF15, COQ7, SYTL1, PLAAT3, GPR137, SERPINH1,
PSTK, MAGI3, ACTL8, ASB2, PCGF1, IQCE, PABIR1, GPR17, KLHDC1, SETD1A, IGSF3, ANAPC15, HSD17B14, TMPRSS6, ECH1, KRABD3, DOCK7, POLRMT, TRAK1, SGK2, AK8, TMBIM1, ANAPC16, TMEFF1, H6PD,
VRK3, GOSR2, CCDC12, TMEM190, BFSP2, SLC9A6, ZNF655, LPIN2, ABCD1, FOXM1, RIPK1, KIFC2, CCND3, PLCD1, IGFBP4, PDCD6, ERBB3, TSPEAR, RAC2, OTOA, GPN3, ATM, IFI30, NR1H4, PCDH1,
LTB4R, MRPL20, GUK1, SRPK1, DDX39B, THSD4, FTCD, TIMM9, IL33R, AP2A2, ATP6AP1, VAT1, RFC3, SLX9, PPARA, WDR45, TPK1, DNAJB4, CDC5L, PLXNA2, SLC7A6, MCRIP2, SGSM1, MEGF8, ECSIT,
TSC1, KIF16B, PLAGL2, ZNF718, EEF2K, GEMIN7, LGALS12, WHRN, TRABD2B, AIF1L, STX1A, CD79A, DHX38, ADPRH, FUS, VCL, PLB1, CSK, BLTP2, SETX, MRPL35, EVI2B, CPT1C, CNTNAP1, FAM220A,
VSTM2L, ATOH8, SLC12A4, CYTH4, VMP1, RSBN1L, CYB5R4, EMP2, ABCC3, CDK12, TKT, MAPT, MBD4, CHRNA2, PRSS54, MASP1, HNRNPLL, NR4A1, TMEM151A, SIGLEC14, IL21R, RNF149, WWP2, TMEM273, DNAJB2,
SUSD3, ARPIN-AP3S2, BTN2A2, SNRPC, TMEM259, RAB8A, C1RL, ADPRHL1, KAT6A, BCL3, NLRP14, DOCK8-AS1, STOML1, LDLR, RSAD1, ITGB5, INO80, EMILIN1, ACTR1B, MEGF9, DCAF1, RELT, PAPPA, KCTD10, MAD2L1BP,
SPAG5, OCIAD1
